Gene set: cartilage development
Species: Homo sapiens
Database: Harmonizome dataset GO Biological Process Annotations 2023
Description: The process whose specific outcome is the progression of a cartilage element over time, from its formation to the mature structure. Cartilage elements are skeletal elements that consist of connective tissue dominated by extracellular matrix containing collagen type II and large amounts of proteoglycan, particularly chondroitin sulfate. (Gene Ontology, GO_0051216)
Link: http://amigo.geneontology.org/amigo/term/GO_0051216
Set type: biological process
Association: gene-biological process associations from curated gene annotations
Measurement: association by literature curation

Genes (53):
AMELX ATP7A BMP2 BMP4 CCN3 CD44 CHI3L1 COL11A2 COL2A1 CREB3L2 DDRGK1 EPYC FGF2 FGF4 FGFR3 GDF2 GDF5 GHRL GPLD1 HES5 HMGA2 HOXA11 HOXD3 HYAL1 HYAL2
IL17F ITGB8 MEF2C NFIB OGN OPTC OSR2 OXSR1 PKD1 SCX SLC26A2 SLC39A14 SNORC SNX19 SOX5 SOX6 SOX9 SPAM1 SULF1 SULF2 TGFB1 TRIP11 TRPV4 WNT10B WNT2B
WNT5B WNT7A ZBTB16
